Telomeric Repeat DNA Binding (GO:0042162)
Homo sapiens, Enrichr library GO Molecular Function 2026

Set type: genes annotated to a Gene Ontology molecular function
Resource: http://www.geneontology.org/

Genes (36):
- CTC1 (CST telomere replication complex component 1)
- PURA (purine rich element binding protein A)
- XRCC5 (X-ray repair cross complementing 5)
- TERT (telomerase reverse transcriptase)
- STN1 (STN1 subunit of CST complex)
- NUCLEOLIN (nucleolin multifunctional protein)
- ACD (ACD shelterin complex subunit and telomerase recruitment factor)
- UPF1 (UPF1 RNA helicase and ATPase)
- BLM (BLM RecQ like helicase)
- HNRNPA2B1 (heterogeneous nuclear ribonucleoprotein A2/B1)
- TERF2 (telomeric repeat binding factor 2)
- POT1 (protection of telomeres 1)
- APEX1 (apurinic/apyrimidinic endodeoxyribonuclease 1)
- TELO2 (telomere maintenance 2)
- HMBOX1 (homeobox containing 1)
- SMG7 (SMG7 nonsense mediated mRNA decay factor)
- SMG1 (SMG1 nonsense mediated mRNA decay associated PI3K related kinase)
- RPA1 (replication protein A1)
- TEN1 (TEN1 subunit of CST complex)
- XRCC6 (X-ray repair cross complementing 6)
- TERF1 (telomeric repeat binding factor 1)
- WRN (WRN RecQ like helicase)
- TINF2 (TERF1 interacting nuclear factor 2)
- HNRNPD (heterogeneous nuclear ribonucleoprotein D)
- SMG5 (SMG5 nonsense mediated mRNA decay factor)
- KDM1A (lysine demethylase 1A)
- ZBTB48 (zinc finger and BTB domain containing 48)
- TERF2IP (TERF2 interacting protein)
- RPA2 (replication protein A2)
- PIF1 (PIF1 5'-to-3' DNA helicase)
- RAD50 (RAD50 double strand break repair protein)
- SMG6 (SMG6 nonsense mediated mRNA decay factor)
- RPA4 (replication protein A4)
- UPF3A (UPF3A regulator of nonsense mediated mRNA decay)
- UPF2 (UPF2 regulator of nonsense mediated mRNA decay)
- ZBTB10 (zinc finger and BTB domain containing 10)
